neural crest cell migration involved in autonomic nervous system development
Mus musculus, Gene Ontology annotations

Any neural crest cell migration that is involved in autonomic nervous system development.

Identifier: GO:1901166
Parent terms: is a neural crest cell migration; part of autonomic nervous system development
Child terms with annotated genes: neural crest cell migration involved in sympathetic nervous system development (1)
Aspect: biological process
Evidence codes: IBA biological aspect of ancestor; IEA electronic annotation; IMP mutant phenotype; ISO sequence orthology

Genes annotated directly (7):
- Fn1 (fibronectin 1): involved in, IEA; ISO (occurs in intestine; results in movement of migratory enteric neural crest cell) PMID:26571399
- Gdnf (glial cell line derived neurotrophic factor): involved in, ISO (occurs in intestine; results in movement of migratory enteric neural crest cell) PMID:26571399
- Nrp1 (neuropilin 1): involved in, IMP (results in movement of migratory cranial neural crest cell) PMID:18356247; IMP PMID:19325129; IMP (results in movement of migratory trunk neural crest cell) PMID:19386662; IEA
- Nrp2 (neuropilin 2): involved in, IMP (results in movement of migratory cranial neural crest cell) PMID:18356247; IMP (results in movement of migratory trunk neural crest cell) PMID:19386662; IEA
- Phox2b (paired-like homeobox 2b): involved in, IMP PMID:10360575
- Sema3a (sema domain, immunoglobulin domain (Ig), short basic domain, secreted, (semaphorin) 3A): involved in, IMP (results in movement of migratory cranial neural crest cell) PMID:18356247; IMP PMID:19325129; IMP (results in movement of migratory trunk neural crest cell) PMID:19386662; IBA
- Sema3f (sema domain, immunoglobulin domain (Ig), short basic domain, secreted, (semaphorin) 3F): involved in, IMP (results in movement of migratory trunk neural crest cell) PMID:19386662; IBA
